Gene list: MHH-ES-1
Species: Homo sapiens
Database: Harmonizome dataset COSMIC Cell Line Gene CNV Profiles
Set type: cell line
Association: gene-cell line associations by copy number variation of gene across cell lines
Measurement: copy number variation by microarray

High copy number (5):
NSFP1, LRRC37A2, LRRC37A, NSF, ARL17A

Low copy number (2):
FFAR3, ALG1L2
